decreased immediate intracellular calcium spike following osmotic shock
Schizosaccharomyces pombe, PomBase single-locus phenotype annotations

A cell phenotype observed in the vegetative growth phase of the life cycle in which the intracellular calcium ion (Ca2+) concentration briefly increases abnormally, or does not change, immediately following osmotic shock. Normally, the intracellular Ca2+ concentration increases to a peak in a "burst" within one minute, and then decreases to a new steady-state concentration.

Identifier: FYPO:0008063
Parent terms: is a altered cellular calcium level

Genes whose perturbation gives this phenotype (1):
- pkd2 (plasma membrane TRP-like calcium ion channel Pkd2): pkd2-B42 (amino_acid_deletion_and_mutation, Not assayed or wild type, Other) PMID:36200871; pkd2+ (wild_type, Knockdown, Other) PMID:36200871
